STAT1 (Homo sapiens): relations recorded in MSigDB transcription factor motif sets

STAT1 controls expression of ADAM15; ADAM22; ADAP2; ADD3; AFP; AGL; AGXT2; AIF1; AJUBA; AKAP6; AKIRIN2; AMER1; AMMECR1; AMTN; ANAPC1; ANGPTL4; ANKS1A; APBA1; APBA3; APOOL; APPL1; ARF3; ARHGAP8; ARHGAP9; ARHGEF15.
STAT1 controls expression of ARHGEF6; ARL4C; ARL6IP5; ARMC8; ARMCX6; ARPC1A; ARPC1B; ARPP21; ASPA; ASXL1; ATP13A1; ATXN7L1; B2M; BABAM1; BATF2; BBX; BCL11A; BCL6; BCLAF1; BDNF; BET1; BLNK; BRCA1; BRD2; BRINP3.
STAT1 controls expression of BST2; BTAF1; BTBD1; C12orf42; C4BPA; CA10; CAB39; CACNA2D2; CALHM1; CAP1; CASK; CAVIN2; CBX3; CBX4; CCDC6; CCDC85B; CCND1; CCNI; CCR4; CD151; CD40LG; CD9; CDH3; CDK6; CDKN2C.
STAT1 controls expression of CELF3; CEP164; CEP44; CHD4; CHKA; CHMP2A; CHRM1; CISH; CKS1B; CLDN5; CNKSR2; CNTN6; COL12A1; COL16A1; COQ8B; COX7B; COX8A; CPSF7; CPT2; CRACR2B; CREBZF; CRK; CRY1; CS; CSNK1A1.
STAT1 controls expression of CSRNP2; CTDSPL2; CTTNBP2NL; CXCL10; CXCL11; CXCR4; CXXC4; CXXC5; CYB5B; DAPP1; DCAF1; DDA1; DDOST; DDR1; DDX25; DDX47; DDX60; DGKA; DHH; DHX58; DIP2B; DLL1; DLX1; DMD; DMXL2.
STAT1 controls expression of DNAH6; DNAJA2; DNAJC5G; DOCK3; DRC7; DTX2; DTX3L; DUSP10; E2F3; EGF; EGFL6; EGR2; EHBP1; EHD4; EIF2S3; EIF4G1; ELAVL2; ELOVL6; EN1; ENOX2; ENTR1; EP300; EPHA1; EPHB2; EPN1.
STAT1 controls expression of EPSTI1; ERBB2; ERC1; EREG; ERF; ERG; ESR1; ETNK1; ETV5; ETV6; EXOC6; EXTL3; EYA4; FAM20B; FBRS; FBXO11; FBXO8; FBXW11; FEM1A; FERRY3; FGF9; FIGN; FMR1; FOXA3; FOXG1.
STAT1 controls expression of FSBP; FTSJ1; FYCO1; GABPB2; GABRA1; GADD45B; GALK2; GALR3; GATA3 [PMID 14657353]; GATA6; GCOM1; GDF7; GEN1; GFI1; GFUS; GLA; GNAI3; GNB3; GNB4; GNG4; GNL2; GOLT1A; GOLT1B; GPATCH2L; GPHB5.
STAT1 controls expression of GPR18; GPR55; GPR65; GPX1; GREM1; GRIA1; GRIK1; GRIN2B; GRIPAP1; GRK5; GSDMD; GSK3A; GSPT1; H1-0; H1-2; HDAC4; HDAC9; HEPACAM; HEPH; HHEX; HIVEP3; HLA-C; HLA-F; HMBOX1; HMCN1.
STAT1 controls expression of HNRNPA2B1; HNRNPH2; HNRNPK; HNRNPR; HOMER1; HOXB2; HOXB6; HOXC4; HPCAL1; HSD11B1L; HSD17B4; HSPD1; HSPE1; HTR2C; IFI44; IFIH1; IFIT2; IFIT3; IFNB1; IFNL2; IFNL3; IFT43; IGFALS; IKZF2; IKZF3.
STAT1 controls expression of IKZF4; IL1RAPL1; IL22RA1; IL23A; IL27; IL4; INO80D; INTS3; INTS9; IRF1 [PMID 8608597, 8608598, 9336467, 10820245, 14670297, 17606919]; IRF2; IRF9; ISG15; ISG20L2; ISOC2; ITM2C; ITPKC; JADE2; JAK3; JARID2; KCNE4; KCNIP3; KCNJ16; KCNN3; KDM4A.
STAT1 controls expression of KLF14; KLK9; KPNA3; KTN1; KY; KYNU; LCOR; LIN28A; LINC00474; LINC00955; LINC01138; LIX1; LMO1; LRATD2; LRFN4; LRP2; LRP5; LRRC41; LSP1; LURAP1L; LY86; LYSMD1; LYVE1; LZIC; MACC1.
STAT1 controls expression of MAG; MAP2; MAP2K6; MAP3K11; MAP3K8; MARS1; MED13; MED15; MEF2C; MEIS1; METTL25B; MEX3B; MIA2; MICOS13; MID2; MINDY1; MIR17HG; MMP25; MON1A; MORF4L2; MOV10; MPI; MRPL34; MRPL50; MRPL54.
STAT1 controls expression of MS4A1; MSX1; MTF1; MUC1; MYB; MYH10; NABP2; NASP; NBR2; NCOA3; NDP; NECAP2; NFKBIZ; NHLH2; NKX2-2; NKX2-8; NLK; NMNAT1; NPR3; NPVF; NR6A1; NRAS; NRG1; NRGN; NSD3.
STAT1 controls expression of NSMCE2; NT5C3A; NTRK3; NUB1; NUCB1; NUDCD1; NUFIP2; NXPH4; ODF1; OLFM4; OPTN; OR1A1; OSBP; OSM; OTX1; OVOL1; PABPN1; PARN; PARP8; PARP9; PASK; PATJ; PAX2; PAX6; PCDH1.
STAT1 controls expression of PCDH7; PCDHGB5; PCDHGC3; PCED1B; PCF11; PCGF5; PCYT2; PDE4D; PDE6D; PGK1; PI4KB; PIGC; PIGR; PIGV; PIK3CD; PIK3R3; PITX3; PKN2; PLAC1; PLAG1; PLCB2; PLPP7; PLXNC1; PML; POGZ.
STAT1 controls expression of POLR1B; POLR2M; POMC; PPARGC1A; PPP1R7; PPP1R9B; PPP2CB; PPP2R2C; PPP2R5C; PRAF2; PRDM12; PRDM16; PREPL; PRKACA; PRKACB; PRKD2; PROK2; PRPF19; PRPF38B; PRR11; PRTN3; PSMA3; PSMA5; PSMC3; PTCH1.
STAT1 controls expression of PTHLH; PURA; PUS3; PYM1; PYY; RAB10; RAB2A; RAB8B; RAD51AP1; RANGAP1; RAPH1; RBCK1; RBM39; RBM4B; RBPJ; RCOR2; RDH11; RELA; RGS17; RHOG; RIGI; RIMOC1; RIPK2; RMI1; RNF220.
STAT1 controls expression of RPL28; RPS27; RRBP1; RTL3; RTL9; RTP4; SALL1; SCAMP3; SCN2A; SCN2B; SCNM1; SCRT2; SDC1; SDHAF2; SDHC; SEC14L2; SEMA4B; SEMA6D; SERHL; SERPING1; SET; SF3B4; SH2B3; SH3BGRL; SHC1.
STAT1 controls expression of SIK3; SIKE1; SIN3A; SIX1; SKA2; SKP2; SLA; SLAMF1; SLC11A2; SLC12A7; SLC24A1; SLC25A28; SLC26A10P; SLC30A3; SLC38A5; SLC6A14; SLC9A1; SLITRK3; SMARCA1; SMC6; SMPD3; SNCB; SNX17; SNX9; SORBS1.
STAT1 controls expression of SOX4; SPTLC2; SREK1; SRSF2; SRSF4; SSBP2; SSBP4; ST3GAL4; ST8SIA2; STAT6; STC1; STX12; STX16; STX6; SYMPK; SYNE1; SYT6; SZT2; TAPBP; TASL; TBX21 [PMID 12734330]; TBX5; TCEA2; TCEAL1; TCERG1.
STAT1 controls expression of TCF15; TCF7L2; TCIRG1; TDG; TECR; THBS1; TIFA; TIMM17A; TJAP1; TLK2; TLR7; TMED5; TMEM108; TMEM187; TMEM59L; TNFRSF17; TNFSF13B; TNFSF15; TNIP2; TNPO3; TOP1; TRAF4; TRIM21; TSC22D2; TSKU.
STAT1 controls expression of TTC1; TXN2; TXNDC12; UBA7; UBE2N; UBL3; UBR1; UBR4; UFC1; UHMK1; UNC5C; UQCRH; USF1; USP2; USP44; VAX1; VCAM1; VEZF1; VGF; VPS41; VPS53; VXN; WBP1L; WNT10A; WNT8B.
STAT1 controls expression of WWOX; XAF1; YWHAG; ZAP70; ZBP1; ZBTB41; ZBTB7A; ZCCHC24; ZEB2; ZER1; ZFP2; ZFPM1; ZMPSTE24; ZNF189; ZNF235; ZNF296; ZNF385A; ZNF420; ZNF446; ZNF471; ZNF546; ZNF568; ZNF569; ZNF570; ZNF571.
STAT1 controls expression of ZNF582; ZNFX1; ZNRF1; ZRANB2; ZSCAN20.
STAT1 has its expression controlled by JUN.